# Primary Hyperoxaluria II, PH2

Organism: Mus musculus
Source: SMPDB, Enrichment Map gene sets
Note: members projected from human orthologs

Genes (21):
Ldhd Pck1 Grhpr Ldha Aldh2 Acat1 Mdh1 Pdhb Me1 Acaca Hagh Acss2 Dld Acyp1 Acot12 Pdha1 Dlat Pcx Akr1b1 Pklr Glo1

Identifier: SMP0000558
